GO term: myeloid progenitor cell differentiation
Species: Canis lupus familiaris
Database: Gene Ontology annotations
Description: The process in which a precursor cell type acquires the specialized features of a myeloid progenitor cell. Myeloid progenitor cells include progenitor cells for any of the myeloid lineages.
Identifier: GO:0002318
Parent terms: is a hematopoietic progenitor cell differentiation
Aspect: biological process
Evidence codes: IEA electronic annotation

Genes annotated directly (1):
- MLF1 (myeloid leukemia factor 1): involved in, IEA
